# PMC6565468 F1

Organism: Homo sapiens
Source: Enrichr library PFOCR Pathways 2023
Set type: genes read from a pathway figure of a published paper
Resource: https://pfocr.wikipathways.org/

Genes (19):
- TET1 (tet methylcytosine dioxygenase 1)
- OLIG2 (oligodendrocyte transcription factor 2)
- CDK4 (cyclin dependent kinase 4)
- MDM2 (MDM2 proto-oncogene)
- TET2 (tet methylcytosine dioxygenase 2)
- APC (APC regulator of Wnt signaling pathway)
- EGFR (epidermal growth factor receptor)
- CDK2 (cyclin dependent kinase 2)
- EGF (epidermal growth factor)
- MTOR (mechanistic target of rapamycin kinase)
- IDH2 (isocitrate dehydrogenase (NADP(+)) 2)
- NF1 (neurofibromin 1)
- MET (MET proto-oncogene, receptor tyrosine kinase)
- HGF (hepatocyte growth factor)
- CDK1 (cyclin dependent kinase 1)
- PDGFB (platelet derived growth factor subunit B)
- MYCN (MYCN proto-oncogene, bHLH transcription factor)
- CDK6 (cyclin dependent kinase 6)
- IDH1 (isocitrate dehydrogenase (NADP(+)) 1)

Study: PMC6565468
